Organism: Homo sapiens
Source: Enrichr library lncHUB lncRNA Co-Expression
Set type: genes whose expression correlates most with the named gene across public RNA-seq samples
Resource: https://amp.pharm.mssm.edu/lnchub/

Genes (100):
ACCS, ACIN1, AGAP4, AGAP5, AGAP6, ARGLU1, C2orf92, CARF, CATSPER2, CCDC66, CCNL2, CENATAC, CHKB, CHKB-CPT1B, CLHC1, CLK1, CLK3, CLK4, DDX17, DIP2A, DMTF1, DNAH1, DNHD1, EPM2AIP1, FAM111A,
FAM229A, FNBP4, GOLGA6L4, GOLGA8A, GOLGA8B, HEMK1, ING5, L3MBTL1, LENG8, LRRC37A, LRRC37A2, LUC7L3, MAN2C1, METTL3, MSANTD2, MZF1, N4BP2L2, NKTR, NPHP3, NPIPB11, NPIPB12, NPIPB13, NPIPB2, NPIPB3, NPIPB4,
NPIPB5, NPIPB6, NPIPB8, NPIPB9, NR2C2, NXF1, OGT, PCF11, PILRB, PLA2G6, PNISR, POLI, PPP1R3E, RBM39, RBM5, RBM6, RGL4, RNPC3, RSRP1, SEC31B, SREK1, SRRM2, SRSF11, SRSF5, SRSF6,
SUGP2, SZT2, TEX52, TIA1, TRIM52, TRIM66, TRMT10B, TSSK3, TTC14, TTLL3, TUBGCP6, WDR27, WDR73, ZMAT1, ZNF141, ZNF169, ZNF224, ZNF345, ZNF354B, ZNF493, ZNF514, ZNF577, ZNF763, ZNF789, ZRANB2

Set: RAD51-AS1
